Organism: Macaca mulatta
Source: Gene Ontology annotations
Aspect: molecular function
Evidence codes: IEA electronic annotation

Genes annotated directly (1):
- ACOT8 (acyl-CoA thioesterase 8): enables, IEA

GO term: hydroxymethylglutaryl-CoA hydrolase activity
Catalysis of the reaction: (S)-3-hydroxy-3-methylglutaryl-CoA + H2O = 3-hydroxy-3-methylglutarate + CoA + H+.
Identifier: GO:0047994
Parent terms: is a acyl-CoA hydrolase activity
